collagen, TGFB family et al (M77)
Homo sapiens, Blood transcription modules (Li and others, 2014)

Genes (35):
- ADM (adrenomedullin)
- BCL11B (BCL11 transcription factor B)
- BMP2 (bone morphogenetic protein 2)
- CAMK1 (calcium/calmodulin dependent protein kinase I)
- CD24 (CD24 molecule)
- CD9 (CD9 molecule)
- COL1A2 (collagen type I alpha 2 chain)
- COL3A1 (collagen type III alpha 1 chain)
- COL4A1 (collagen type IV alpha 1 chain)
- COL4A2 (collagen type IV alpha 2 chain)
- COL5A2 (collagen type V alpha 2 chain)
- COL6A2 (collagen type VI alpha 2 chain)
- COL6A3 (collagen type VI alpha 3 chain)
- EDNRA (endothelin receptor type A)
- ENG (endoglin)
- FN1 (fibronectin 1)
- FZD8 (frizzled class receptor 8)
- GATA3 (GATA binding protein 3)
- IGFBP3 (insulin like growth factor binding protein 3)
- JAM3 (junctional adhesion molecule 3)
- JUP (junction plakoglobin)
- MEF2C (myocyte enhancer factor 2C)
- NPY (neuropeptide Y)
- PDGFRA (platelet derived growth factor receptor alpha)
- PDGFRB (platelet derived growth factor receptor beta)
- POU4F1 (POU class 4 homeobox 1)
- PTK2 (protein tyrosine kinase 2)
- SEMA6A (semaphorin 6A)
- SHANK3 (SH3 and multiple ankyrin repeat domains 3)
- SNAI2 (snail family transcriptional repressor 2)
- SULF1 (sulfatase 1)
- TCF4 (transcription factor 4)
- TGFB1I1 (transforming growth factor beta 1 induced transcript 1)
- THY1 (Thy-1 cell surface antigen)
- VDR (vitamin D receptor)
